Gene set: Constitutive Signaling by EGFRvIII
Species: Homo sapiens
Database: Harmonizome dataset Reactome Pathways 2024
Link: https://reactome.org/PathwayBrowser/#/R-HSA-5637810
Set type: pathway
Association: protein-pathway associations from curated pathways
Measurement: association by literature curation

Genes (15):
CBL, CDC37, EGF, EGFR, GAB1, GRB2, HRAS, HSP90AA1, KRAS, NRAS, PIK3CA, PIK3R1, PLCG1, SHC1, SOS1
